microRNA set: LIN9
Species: Homo sapiens
Database: miEAA, NPInter mature

microRNAs (21):
- hsa-miR-20a-3p
- hsa-miR-449c-3p
- hsa-miR-340-3p
- hsa-miR-548c-3p
- hsa-miR-374b-3p
- hsa-miR-3163
- hsa-miR-544a
- hsa-miR-337-3p
- hsa-miR-1827
- hsa-miR-603
- hsa-miR-940
- hsa-miR-27a-3p
- hsa-miR-4307
- hsa-miR-34b-3p
- hsa-miR-543
- hsa-miR-885-3p
- hsa-miR-503-5p
- hsa-miR-27b-3p
- hsa-miR-3143
- hsa-miR-302c-3p
- hsa-miR-513a-3p
